GSK2606414
Homo sapiens, DSigDB

Evidence: kinase inhibitor profiling, MRC panel

Targets (38):
- AURKB (aurora kinase B): 6.0% of control activity at 1.00uM
- CDK2 (cyclin dependent kinase 2): 13.0% of control activity at 1.00uM
- CHEK1 (checkpoint kinase 1): 8.0% of control activity at 1.00uM
- EIF2AK2 (eukaryotic translation initiation factor 2 alpha kinase 2): 9.0% of control activity at 1.00uM
- EIF2AK3 (eukaryotic translation initiation factor 2 alpha kinase 3): 3.0% of control activity at 0.10uM; 1.0% of control activity at 1.00uM
- FLT1 (fms related receptor tyrosine kinase 1): 6.0% of control activity at 1.00uM
- IKBKE (inhibitor of nuclear factor kappa B kinase subunit epsilon): 15.0% of control activity at 0.10uM; 2.0% of control activity at 1.00uM
- JAK2 (Janus kinase 2): 4.0% of control activity at 1.00uM
- MAP2K1 (mitogen-activated protein kinase kinase 1): 4.0% of control activity at 1.00uM
- MAP2K2 (mitogen-activated protein kinase kinase 2): 6.0% of control activity at 1.00uM
- MAP3K11 (mitogen-activated protein kinase kinase kinase 11): 5.0% of control activity at 1.00uM
- MAP3K9 (mitogen-activated protein kinase kinase kinase 9): 3.0% of control activity at 1.00uM
- MAP4K2 (mitogen-activated protein kinase kinase kinase kinase 2): 5.0% of control activity at 1.00uM
- MAP4K3 (mitogen-activated protein kinase kinase kinase kinase 3): 2.0% of control activity at 1.00uM
- MAP4K5 (mitogen-activated protein kinase kinase kinase kinase 5): 3.0% of control activity at 1.00uM
- MARK1 (microtubule affinity regulating kinase 1): 5.0% of control activity at 1.00uM
- MARK2 (microtubule affinity regulating kinase 2): 2.0% of control activity at 1.00uM
- MARK3 (microtubule affinity regulating kinase 3): 1.0% of control activity at 1.00uM
- MARK4 (microtubule affinity regulating kinase 4): 3.0% of control activity at 1.00uM
- MELK (maternal embryonic leucine zipper kinase): 12.0% of control activity at 1.00uM
- MINK1 (misshapen like kinase 1): 15.0% of control activity at 1.00uM
- NTRK1 (neurotrophic receptor tyrosine kinase 1): 3.0% of control activity at 1.00uM
- NUAK1 (NUAK family kinase 1): 10.0% of control activity at 1.00uM
- PDGFRA (platelet derived growth factor receptor alpha): 5.0% of control activity at 1.00uM
- PDK1 (pyruvate dehydrogenase kinase 1): 2.0% of control activity at 1.00uM
- PKN2 (protein kinase N2): 7.0% of control activity at 1.00uM
- PRKAA2 (protein kinase AMP-activated catalytic subunit alpha 2): 1.0% of control activity at 1.00uM
- PTK6 (protein tyrosine kinase 6): 10.0% of control activity at 1.00uM
- RPS6KA1 (ribosomal protein S6 kinase A1): 1.0% of control activity at 1.00uM
- RPS6KA3 (ribosomal protein S6 kinase A3): 2.0% of control activity at 1.00uM
- RPS6KB1 (ribosomal protein S6 kinase B1): 10.0% of control activity at 1.00uM
- SIK2 (salt inducible kinase 2): 2.0% of control activity at 1.00uM
- SIK3 (SIK family kinase 3): 4.0% of control activity at 1.00uM
- STK3 (serine/threonine kinase 3): 3.0% of control activity at 1.00uM
- SYK (spleen associated tyrosine kinase): 7.0% of control activity at 1.00uM
- TBK1 (TANK binding kinase 1): 13.0% of control activity at 1.00uM
- TEK (TEK receptor tyrosine kinase): 11.0% of control activity at 1.00uM
- TSSK1B (testis specific serine kinase 1B): 2.0% of control activity at 1.00uM
